Organism: Xenopus laevis
Source: Xenbase phenotype annotations

Genes whose perturbation gives this phenotype (6):
- evi5.S (ecotropic viral integration site 5 S homeolog): morpholino injection PMID:36605717
- kdm7a.S (lysine (K)-specific demethylase 7A S homeolog): morpholino injection PMID:36605717
- kdm7a.L (lysine (K)-specific demethylase 7A L homeolog): morpholino injection PMID:36605717
- evi5.L (ecotropic viral integration site 5 L homeolog): morpholino injection PMID:36605717
- kdm6b.L (lysine (K)-specific demethylase 6B L homeolog): morpholino injection PMID:36605717
- kdm6b.S (lysine (K)-specific demethylase 6B S homeolog): morpholino injection PMID:36605717

Phenotype: abnormal regenerating hindlimb
Abnormality of regenerating hindlimb.
Identifier: XPO:0101181
Synonyms: abnormality of regenerating hindlimb
